EPLIVANSERIN
Homo sapiens, Probes & Drugs

Targets (17):
- HTR1B (5-hydroxytryptamine receptor 1B): biochemical pActivity 6.04
- DRD1 (dopamine receptor D1): biochemical pActivity 5.05
- SLC6A3 (solute carrier family 6 member 3): biochemical pActivity 5.25
- HTR5A (5-hydroxytryptamine receptor 5A): biochemical pActivity 5.76
- HTR2C (5-hydroxytryptamine receptor 2C): biochemical pActivity 8.08
- HTR6 (5-hydroxytryptamine receptor 6): biochemical pActivity 5.41
- HRH1 (histamine receptor H1): biochemical pActivity 5.3
- CHRM1 (cholinergic receptor muscarinic 1): biochemical pActivity 6.14
- CHRM5 (cholinergic receptor muscarinic 5): biochemical pActivity 5.52
- CHRM3 (cholinergic receptor muscarinic 3): biochemical pActivity 5.62
- SLC6A2 (solute carrier family 6 member 2): biochemical pActivity 6.13
- HTR1A (5-hydroxytryptamine receptor 1A): biochemical pActivity 5.6
- ADRA2C (adrenoceptor alpha 2C): biochemical pActivity 5.67
- ADRA1A (adrenoceptor alpha 1A): biochemical pActivity 5.47
- ADRA2A (adrenoceptor alpha 2A): biochemical pActivity 6.14
- HTR2A (5-hydroxytryptamine receptor 2A): biochemical pActivity 8.63
- CHRM4 (cholinergic receptor muscarinic 4): biochemical pActivity 5.44
